Organism: Candida albicans SC5314
Source: Gene Ontology annotations
Aspect: biological process
Evidence codes: IMP mutant phenotype

Genes annotated directly (2):
- RME1 (Rme1p): acts upstream of or within, IMP PMID:39078139
- ZCF32 (Zcf32p): acts upstream of or within, IMP PMID:27498700

GO term: negative regulation of single-species biofilm formation
Any process that stops, prevents or reduces the frequency, rate or extent of single-species biofilm formation.
Identifier: GO:1900191
Synonyms: down regulation of single-species biofilm formation; down-regulation of single-species biofilm formation; downregulation of single-species biofilm formation
Parent terms: is a negative regulation of cellular process; is a regulation of single-species biofilm formation
Regulates: negatively regulates single-species biofilm formation
